Organism: Homo sapiens
Source: Enrichr library DSigDB
Set type: genes related to a drug: targets, kinase assay hits, perturbation signatures and literature links
Resource: http://tanlab.ucdenver.edu/DSigDB/DSigDBv1.0/

Genes (14):
CYP2D6, STK33, HTR1A, CYP1A2, DRD2, HTR2A, TP53, TDP1, HTR6, EHMT2, DRD1, HTR7, CBX1, USP1

Gene set: FLUPHENAZINE TTD 00008076
